microRNA set: pigment granule localization (GO:0051875)
Species: Mus musculus
Database: miEAA, GO Annotations indirect mature

microRNAs (28):
mmu-miR-467g, mmu-miR-3572-3p, mmu-miR-568, mmu-miR-7013-3p, mmu-miR-297b-3p, mmu-miR-511-3p, mmu-miR-466q, mmu-miR-466d-3p, mmu-miR-3470b, mmu-miR-467b-3p, mmu-miR-1191a, mmu-miR-467c-3p, mmu-miR-466f-3p, mmu-miR-3087-3p, mmu-miR-291b-5p, mmu-miR-466n-3p, mmu-miR-291a-5p, mmu-miR-3110-5p, mmu-miR-804, mmu-miR-669c-3p, mmu-miR-5125, mmu-miR-7217-5p, mmu-miR-466e-3p, mmu-miR-467e-3p, mmu-miR-466a-3p,
mmu-miR-297c-3p, mmu-miR-467f, mmu-miR-467d-3p
